# activation of meiosis involved in egg activation

Organism: Macaca mulatta
Source: Gene Ontology annotations
Aspect: biological process
Evidence codes: IEA electronic annotation

Any process that starts the inactive process of meiosis in an egg after the egg has been fertilized or physiologically activated. Eggs generally arrest in meiosis and complete the process after activation.

Genes annotated directly (2):
- PLCB1 (phospholipase C beta 1): involved in, IEA
- NPR2 (natriuretic peptide receptor 2): involved in, IEA

Identifier: GO:0060466
Synonyms: resumption of meiosis involved in egg activation
Parent terms: is a activation of meiosis; part of egg activation
